PMC7606598-NIHMS1624889-supplement-1624889 Supp Tab1-10.xlsx-S8 MR-JTI-geneid NR3C2
Homo sapiens, Enrichr library Rummagene transcription factors

Study: PMC7606598
Set type: gene sets mined from supplementary tables of open-access papers
Resource: https://rummagene.com/

Genes (551):
ABCB1, ABCC4, ABCF1, ABHD12, ABHD8, ABO, ABT1, ACP6, ADCY4, ADGRL2, ADH1A, ADH1B, ADH1C, ADHFE1, ADPRH, ADTRP, AGER, AGPAT1, AHNAK, ALDH16A1, ALDH18A1, ALDH1A2, ALDH6A1, ALLC, AMIGO1,
ANGPTL3, ANO7, AP1G1, APBB1IP, APOC2, APOE, ARFRP1, ARHGAP1, ARHGAP10, ARID1A, ASAP3, ASB4, ATG4C, ATP13A1, ATP1B2, ATP5MC1, ATXN7L2, BBOF1, BCAM, BCL2L12, BEST1, BLOC1S2, BMPR2, BRI3, BRWD1,
BTBD19, BTN2A1, BTN2A2, BTN2A3P, BUD13, BUD31, C2CD4A, C4A, C4B, C4B_2, CACNB2, CALD1, CALM3, CAMK2N2, CAMTA1, CARF, CARM1, CCAR1, CCDC157, CCDC92, CCER2, CCNJ, CCNT2, CD164, CD40,
CDC37L1, CDKN2D, CEACAM19, CEACAM20, CELSR2, CERT1, CFDP1, CHAF1A, CLDN15, CLDN23, CLEC1A, CLIC1, CLPS, CMSS1, CMTM6, CNIH4, CNPY3, CNPY4, COLEC11, COMMD7, COMTD1, COQ8A, COX11, COX16, CPLANE2,
CPN1, CPNE1, CPNE3, CRACR2B, CSGALNACT1, CSNK1G3, CSTA, CTDNEP1, CTSF, CTSH, CWF19L1, CYB561D1, CYB561D2, CYB5R5, CYP2A13, CYP2A6, CYP2A7, CYP2B6, DAGLB, DALRD3, DBP, DCPS, DDR1, DDX39B, DDX56,
DHX37, DIDO1, DMAC2, DMTN, DMWD, DNAH11, DNM2, DOK7, DOP1B, DPP3, DSE, DUSP14, EDEM3, EFCAB3, EFEMP2, EHMT2, EIF1AD, EIF2B2, ELOC, EMILIN3, ENG, ENTR1, EPHA2, ERCC1, ERCC2,
EVI2A, EVI5, FAAP20, FADS1, FADS3, FAM117B, FAM131A, FAM135A, FAM186A, FAM20A, FAM76A, FBF1, FBRSL1, FCGR2A, FCGR2B, FCGR2C, FCGRT, FES, FGF17, FHIP2B, FKRP, FLOT1, FMO2, FOXA3, FOXD4,
FOXD4L1, FOXD4L3, FOXD4L4, FOXD4L5, FOXD4L6, FOXN4, FRK, FSD1, FURIN, GAB2, GAB4, GALK1, GAS6, GBF1, GCKR, GEMIN7, GEN1, GIGYF1, GIT2, GLDC, GMIP, GMNN, GNB2, GNL3, GNMT,
GOLGA3, GPN1, GRAMD1A, GSK3B, GSTA1, GSTA2, GSTA3, GSTA5, GSTM1, GSTM2, GSTM4, GSTM5, HBS1L, HDGFL2, HLA-DMA, HLA-DOB, HLA-DQA1, HLA-DQA2, HLA-DQB1, HLA-DQB2, HLA-DRB1, HLA-DRB3, HLA-DRB4, HLA-DRB5, HMGXB4,
HOMER3, HOXB2, HS2ST1, HSD3B7, IFT122, IFT74, IGSF23, IK, IL12RB1, ILRUN, INSIG2, IRAK1BP1, IRF3, JMJD6, JUP, KAT8, KCNN4, KDSR, KHNYN, KLHDC7A, KLHL27, KPNB1, KRI1, KRTCAP3, L3MBTL3,
LASP1, LCA5L, LDAH, LETMD1, LGR4, LIME1, LIPA, LIPC, LMTK3, LNP1, LPIN3, LRMDA, LRRK2, LTB4R, LTB4R2, LY6G5B, LY6G5C, LZTR1, M6PR, MAMSTR, MANBA, MAP2K6, MAST3, MBD1, MBD4,
MCM9, MCRIP2, MDK, MICA, MICB, MKRN2, MMAB, MPI, MRPL34, MRPS18B, MSH5, MYRF, MZF1, NAA25, NAGLU, NAP1L4, NCK1, NDUFAF3, NECTIN2, NEK10, NEK8, NF1, NFE2L2, NFE2L3, NFKBIB,
NIP7, NOTCH4, NPM2, NRBP1, NRG2, NTN5, NUDCD3, NUGGC, NUP88, NUS1, NYNRIN, OCEL1, OPA3, OS9, P4HTM, PAFAH1B2, PALM3, PAQR9, PARP10, PBX4, PCCB, PCMTD2, PCSK9, PDE4C, PDF,
PDHB, PDIK1L, PDPR, PELI3, PELO, PEX6, PFDN1, PGBD1, PGBD2, PHLDA2, PHLPP2, PINLYP, PIP4K2A, PKN3, PLCD4, PLEC, PLOD1, PLPPR2, PLTP, PLVAP, PMPCA, PNP, POC5, POLDIP2, POLK,
POM121, POM121B, POM121C, POT1, POU5F1, POU5F1B, PPARG, PPCDC, PPP1R18, PPP2R3A, PPP2R5D, PRKAR1A, PRKD2, PRMT6, PROCA1, PRPF6, PRRT1, PRSS36, PSAP, PSEN1, PSMG1, PSORS1C2, PSRC1, PXK, QRICH1,
RAB2A, RAB34, RAB4B, RABGGTA, RAC1, RASIP1, RBBP8, REXO4, RGS12, RHCE, RHD, RIC1, RMDN1, RNF5, ROBO3, RPP25, RPS6, RPS6KB2, RPS6KL1, RRBP1, RTEL1, RUVBL1, SACK1E, SACK1F, SARS2,
SCAMP2, SCAMP5, SEBOX, SEC16A, SERPINE3, SETD1A, SF3B1, SGTA, SH3BGR, SH3TC1, SHARPIN, SHROOM3, SIRT2, SKAP1, SLC11A2, SLC12A8, SLC13A2, SLC16A3, SLC17A3, SLC17A4, SLC22A1, SLC22A3, SLC38A4, SLC39A12, SLC39A8,
SLC44A2, SLC68A1, SMYD4, SNX10, SORCS2, SORT1, SOX6, SP1, SP4, SPACA4, SPATA25, SPC24, SPDYE4, SPPL3, SPTLC3, SPTY2D1, SRRM3, SRRT, SSU72, ST13, ST13P4, ST13P5, ST3GAL4, STAT3, STIP1,
STX1B, STX4, STXBP4, STYXL1, SUFU, SURF1, SYNJ2BP, SYPL2, TAF13, TAP2, TARBP2, TBC1D10C, TBKBP1, TCF19, TCTN3, TERF2, TFDP2, TGFBI, THBS3, THOP1, TIRAP, TMED4, TMEM116, TMEM163, TMEM233,
TMEM50A, TMEM91, TMPRSS5, TNC, TNKS, TOM1L1, TOMM40, TOMM7, TP53INP1, TRDMT1, TRIM10, TRIM15, TRIM2, TRIM38, TRIM39, TRIM47, TRIM63, TRIM8, TSC1, TSEN2, TTC16, TTC39B, TTC9C, TULP2, TYMP,
UBA6, UBE2D3, UBE2M, UBXN2B, ULK3, UQCC1, USP24, USP3, USP37, USP39, VMA12, VMO1, VPS13C, VPS37B, VPS37D, WASHC3, WBP1L, WDR88, WDR91, WDR97, WHRN, WIPI1, XPNPEP3, XRCC1, XRCC3,
YIPF2, YJEFN3, ZC3H7B, ZDHHC12, ZFP1, ZFP28, ZFP30, ZFP57, ZFPM1, ZKSCAN1, ZNF112, ZNF23, ZNF250, ZNF329, ZNF385C, ZNF575, ZNF609, ZNF646, ZNF689, ZNF707, ZNF76, ZNG1A, ZNG1B, ZNG1C, ZNG1E,
ZNG1F
